GO term: hydroxymethylglutaryl-CoA synthase activity
Species: Canis lupus familiaris
Database: Gene Ontology annotations
Description: Catalysis of the reaction: acetoacetyl-CoA + acetyl-CoA + H2O = (S)-3-hydroxy-3-methylglutaryl-CoA + CoA + H+.
Identifier: GO:0004421
Parent terms: is a acyltransferase activity, acyl groups converted into alkyl on transfer
Aspect: molecular function
Evidence codes: IBA biological aspect of ancestor; IEA electronic annotation

Genes annotated directly (2):
- HMGCS1 (3-hydroxy-3-methylglutaryl-CoA synthase 1): enables, IEA; IBA
- HMGCS2 (3-hydroxy-3-methylglutaryl-CoA synthase 2): enables, IEA; IBA
